Organism: Homo sapiens
Source: GeneSigDB
Tissue: Esophagus
Study organism: Human
Platform: Clontech_Atlas_13K
Source paper: PMID 12632483, Table11

Genes (13):
- CCND2 (cyclin D2)
- CCND3 (cyclin D3)
- CDH5 (cadherin 5)
- COL11A1 (collagen type XI alpha 1 chain)
- COL6A2 (collagen type VI alpha 2 chain)
- IFNG (interferon gamma)
- IL13 (interleukin 13)
- IL6 (interleukin 6)
- ITGB7 (integrin subunit beta 7)
- ITGB8 (integrin subunit beta 8)
- MMP11 (matrix metallopeptidase 11)
- MMP16 (matrix metallopeptidase 16)
- VTN (vitronectin)

Signature: Esophagus_Wang03_35genes
Table 1. Genes whose expression was altered more than 2.0-fold Genes up-regulated by EMP-1
